Organism: Drosophila melanogaster
Source: Alliance of Genome Resources curated wild-type expression

Genes expressed here (1):
- VGAT (Vesicular GABA Transporter): (adult stage, immunohistochemistry) PMID:20435823

Further genes annotated to more specific terms (9):
Flo1, GABA-B-R2, odd, DIP-gamma, nAChRalpha7, VGlut, ChAT, Flo2, CG42458

Structure: optic lobe tangential neuron
Interneuron that is oriented perpendicular to the columns of adult optic lobe neuropils and has a major projection along the plane of a layer of optic lobe neuropil.
Identifier: FBbt:00007579
Parent terms: is a adult interneuron
Child terms with annotated genes: lamina tangential neuron (2); medulla tangential neuron (5); lobula tangential neuron (2); lobula plate tangential neuron (4)
